Therapeutic Target Database, literature-reported target

Drugs by highest clinical status
Investigative: L-betagamma-meATP (inhibitor)

Function: Required for synthesisof pyridoxal-5-phosphate from vitamin B6.
EC number: EC 2.7.1.35
Class: Kinase
Synonyms: Pyridoxine kinase; PDXK
Gene: PDXK
Target: Pyridoxal kinase (PDXK)
